Gene set: Positive Regulation of Amyloid-Beta Formation (GO:1902004)
Species: Homo sapiens
Database: Enrichr library GO Biological Process 2026
Set type: genes annotated to a Gene Ontology biological process
Resource: http://www.geneontology.org/

Genes (20):
GSK3A, PICALM, IFNG, ABCG1, EFNA1, SP1, APOE, EPHA4, RECK, CASP3, RELA, LRRTM3, GSAP, TNF, CLU, IFNGR1, SLC2A13, CHRNA7, ROCK2, ABCA2
